# GO0043234 protein complex

Organism: Rattus norvegicus
Source: miEAA, miRWalk GO mature

microRNAs (43):
- rno-let-7a-5p
- rno-miR-1-3p
- rno-miR-100-5p
- rno-miR-122-5p
- rno-miR-124-3p
- rno-miR-125a-5p
- rno-miR-132-3p
- rno-miR-140-3p
- rno-miR-146a-5p
- rno-miR-181a-5p
- rno-miR-182
- rno-miR-18a-5p
- rno-miR-21-5p
- rno-miR-221-3p
- rno-miR-222-3p
- rno-miR-223-3p
- rno-miR-23b-3p
- rno-miR-24-3p
- rno-miR-26a-5p
- rno-miR-26b-5p
- rno-miR-290
- rno-miR-292-5p
- rno-miR-293-5p
- rno-miR-298-5p
- rno-miR-29a-3p
- rno-miR-29b-3p
- rno-miR-29c-3p
- rno-miR-30a-3p
- rno-miR-30a-5p
- rno-miR-30b-5p
- rno-miR-30c-5p
- rno-miR-30d-5p
- rno-miR-30e-5p
- rno-miR-338-3p
- rno-miR-34a-5p
- rno-miR-383-5p
- rno-miR-497-5p
- rno-miR-499-5p
- rno-miR-543-5p
- rno-miR-664-3p
- rno-miR-96-5p
- rno-miR-99a-5p
- rno-miR-99b-5p
